Photoreceptors, Retina
Homo sapiens, singleCellBase

Subtypes: Photoreceptor precursors
Papers: Using Transcriptomic Analysis to Assess Double-Strand Break Repair Activity: Towards Precise in Vivo Genome Editing
Tissue: Retina

Markers, PMID 32085662 (4):
CRX, NEUROD1, PRDM1, OTX2
